# nme1

Organism: Homo sapiens
Source: Harmonizome dataset GeneRIF Biological Term Annotations
Set type: biological term
Association: gene-biological term associations from literature-supported statements describing functions of genes
Measurement: association by literature curation

NME/NM23 nucleoside diphosphate kinase 1. This gene (NME1) was identified because of its reduced mRNA transcript levels in highly metastatic cells. Nucleoside diphosphate kinase (NDK) exists as a hexamer composed of 'A' (encoded by this gene) and 'B' (encoded by NME2) isoforms. Mutations in this gene have been identified in aggressive neuroblastomas. Two transcript variants encoding different isoforms have been found for this gene. Co-transcription of this gene and the neighboring downstream gene (NME2) generates naturally-occurring transcripts (NME1-NME2), which encodes a fusion protein comprised of sequence sharing identity with each individual gene product. [provided by RefSeq, Jul 2008] (NCBI Entrez Gene Database, 4830)

Genes (7):
- API5 (apoptosis inhibitor 5)
- CHD5 (chromodomain helicase DNA binding protein 5)
- CSNK2A1 (casein kinase 2 alpha 1)
- NME1 (NME/NM23 nucleoside diphosphate kinase 1)
- PAFAH1B1 (platelet activating factor acetylhydrolase 1b regulatory subunit 1)
- STAT3 (signal transducer and activator of transcription 3)
- TIMP1 (TIMP metallopeptidase inhibitor 1)
